Gene list: PMC5294251-oncsis201688x22.xlsx-Vind-Par down-SYMBOL
Species: Homo sapiens
Database: Enrichr library Rummagene signatures
Study: PMC5294251
Set type: gene sets mined from supplementary tables of open-access papers
Resource: https://rummagene.com/

Labelled down (296):
ABCA8, ABCC2, ABCC3, ADAMTSL2, ADH5, ADPRHL1, ALDH3B1, ALDH5A1, ALDH6A1, ALG5, AMD1, ANXA10, AP3M1, APOE, ARMCX1, ASAP1, ASPA, ATP6V0A4, ATRN, BAIAP2, BCAN, BCAR3, BDH1, BEX1, BEX2,
BGN, BIRC7, BTBD1, C5, CA2, CAPN3, CARD9, CBS, CCDC25, CCL2, CCNG2, CCNO, CDC42EP1, CDR2L, CEACAM1, CEACAM5, CEACAM6, CEACAM7, CFAP61, CHN2, CKB, CLDN23, CLIP4, COL5A1, COPG2,
COPZ2, CPEB1, CPVL, CREB5, CRISPLD2, CTH, CXCL16, CYP27A1, CYP2J2, CYP4V2, CYP51A1, CYTL1, DCT, DDIT3, DENND2D, DET1, DIPK1C, DMBT1, DNAJC12, DNAJC15, DNER, DPYSL3, DSE, DSTN, DYNLT2B,
EFHD1, EIF4B, EIF4E, EIF4E3, ELOVL5, EMILIN2, EPAS1, ESD, ESPN, EVI5L, F2R, FABP5, FABP5P3, FAF1, FAM174B, FAM81A, FAR2, FKBP10, FKBP11, FLRT3, FOXN3, FRG1, FTH1, GAA, GALNT18,
GCNT3, GFM2, GGACT, GPR160, GPRC5C, GRN, GSTT1, HAT1, HEBP2, HERPUD1, HOXA10, HOXC13, HPGD, HSD17B1, HSD17B14, HSPA2, HSPA5, HTATIP2, HTRA1, ID3, IGFBP3, IL11RA, ITM2B, KATNAL2, KBTBD7,
KCNS3, KLF15, KLK6, KRT17, KRT18, LIMS2, LRIG1, LRRC26, LRRC32, LRRC34, LRRK1, LTBP4, LUM, LYPLA1, MAGEC2, MAGEE1, MAPK4, MAPT, MATN2, ME1, MERTK, MEST, MLANA, MRAS, MRPL45,
MRPS33, MSLN, MT1X, MT2A, MXD4, MYLK, NCOA7, NIBAN1, NKD2, NOXA1, NPL, NR2F2, NRIP3, NSF, NT5E, NUAK1, NUDT7, OCA2, OLFM1, OLFML2B, OR52D1, P3H4, PAX7, PCDHB5, PDCD10,
PDE4B, PDE7B, PDE9A, PDLIM1, PDLIM3, PGAP2, PHLDB2, PI15, PKD1L2, PLAC8, PLOD2, PLPPR2, PMP22, PODXL, PPARGC1A, PPCS, PPIA, PRDM1, PRDX2, PRRT3, PRUNE2, PRXL2A, PSG1, PSG3, PSG4,
PSG6, PSG7, PSG8, PSG9, PSMB8, PTGES, PTP4A1, QPCT, RAB11FIP5, RAB31, RAB33A, RAB9B, RAP1GAP, RENBP, RFC3, RFTN2, RFXAP, RIN2, RINL, RNASE4, RNF145, RNFT1, ROCK1, RPL10A, RPL17,
RPL22, RPL7, RPLP0, RPLP0P6, RPS17, RPS27A, S100A4, SCAMP1, SCG5, SCOC, SERPINB1, SEZ6L2, SHROOM3, SLC13A3, SLC16A9, SLC38A1, SLC47A1, SLC47A2, SLC7A2, SLCO3A1, SMIM1, SNPH, SNX7, SOX6, SPOCK1,
SSC5D, STAT5A, SUCLA2, SYK, SYNM, SYT13, TCEA1, TEAD3, TFDP2, TFG, TFPI, TFPI2, TGM2, THAP12, TMEM108, TNFRSF19, TNFSF12, TNFSF12-TNFSF13, TPT1, TPT1P8, TRIB3, TRIM6, TSKU, TSPAN10, TSTD1,
TUBA4A, TUBB4A, UBA5, UBE2E1, UBE2L6, UBL3, UNC13D, UNC93B1, UQCRFS1, UQCRFS1P1, VPS41, WFDC1, XKR8, XPOT, ZFP36L1, ZFP37, ZHX2, ZNF260, ZNF385B, ZNF770, ZNF880
